# positive regulation of histone H4-K16 acetylation (GO:2000620)

Organism: Mus musculus
Source: miEAA, GO Annotations indirect mature

microRNAs (15):
- mmu-miR-105
- mmu-miR-1249-3p
- mmu-miR-129-5p
- mmu-miR-208a-3p
- mmu-miR-208b-3p
- mmu-miR-291b-3p
- mmu-miR-3067-5p
- mmu-miR-3110-5p
- mmu-miR-340-5p
- mmu-miR-34a-5p
- mmu-miR-3572-3p
- mmu-miR-466q
- mmu-miR-499-5p
- mmu-miR-5125
- mmu-miR-694
